PMC10290283-biol-2022-0622-sm3.pdf-108-MSX1 MSX1
Homo sapiens, Enrichr library Rummagene transcription factors

Study: PMC10290283
Set type: gene sets mined from supplementary tables of open-access papers
Resource: https://rummagene.com/

Genes (37):
ELOVL2 MAGEE1 CYP2D6 API5 TTYH2 STPG4 MPPED2 KCNG1 HAUS5 CRHR1 DNAH5 CYP2D7 USP43 TBC1D22A REXO4 GPR45 KIF26B LINC02210-CRHR1 RPS6KB2 MSRB2 TLE6 AP5M1 PLPPR3 ROCK2 TSLIG1
ZNF878 DDX43 LUC7L3 RAMP1 TBX3 PIK3CG BDKRB2 DELE1 FCER1G MOSPD3 FAM117A PRICKLE3
